Organism: Rattus norvegicus
Source: Rat Genome Database, Mammalian Phenotype annotations

Genes whose perturbation gives this phenotype (1):
- Mecp2 (methyl CpG binding protein 2): PMID:27313794

Further genes annotated to more specific terms (1):
- Tardbp (TAR DNA binding protein)

Phenotype: abnormal pulmonary respiratory rate
deviation from the normal number of breaths per minute
Identifier: MP:0005572
Synonyms: abnormal BF; abnormal breathing frequency; abnormal pulmonary ventilation rate; abnormal respiration rate; abnormal respiratory rate; abnormal ventilation rate
Parent terms: is a abnormal breathing pattern
Child terms with annotated genes: increased pulmonary respiratory rate (2); decreased pulmonary respiratory rate (1)
